Organism: Homo sapiens
Source: DisGeNET, curated associations
Class: Neoplastic Process

Associated genes (16):
- ATM (ATM serine/threonine kinase): score 0.80; CGI, GENOMICS_ENGLAND, UNIPROT; 1 papers
- CCND1 (cyclin D1): score 0.40; CTD; 2 papers
- PIK3CD (phosphatidylinositol-4,5-bisphosphate 3-kinase catalytic subunit delta): score 0.37; CTD; 1 papers
- MTOR (mechanistic target of rapamycin kinase): score 0.33; CTD; 1 papers
- NOTCH1 (notch receptor 1): score 0.33; CGI; 0 papers
- CTNNB1 (catenin beta 1): score 0.31; CTD; 1 papers
- GSK3B (glycogen synthase kinase 3 beta): score 0.31; CTD; 1 papers
- WNT3 (Wnt family member 3): score 0.31; CTD; 1 papers
- ARHGAP29 (Rho GTPase activating protein 29): score 0.31; CTD; 1 papers
- UBR5 (ubiquitin protein ligase E3 component n-recognin 5): score 0.31; CGI; 0 papers
- WNT10A (Wnt family member 10A): score 0.31; CTD; 1 papers
- AK1 (adenylate kinase 1): score 0.30; CTD; 1 papers
- BIRC3 (baculoviral IAP repeat containing 3): score 0.30; CGI; 0 papers
- EIF4E (eukaryotic translation initiation factor 4E): score 0.30; CTD; 1 papers
- EIF4EBP1 (eukaryotic translation initiation factor 4E binding protein 1): score 0.30; CTD; 1 papers
- SYK (spleen associated tyrosine kinase): score 0.30; CGI; 0 papers

Disease: Malignant lymphoma, lymphocytic, intermediate differentiation, diffuse
UMLS: C0334634
